Organism: Homo sapiens
Source: TransmiR v3, ChIP-seq

Level 1: binding at a predicted promoter (5):
hsa-mir-4793 hsa-mir-7-3 hsa-mir-153-1 hsa-mir-12136 hsa-mir-486-1

Level 2: binding at a promoter supported by high-throughput data (1):
- hsa-mir-4485

Transcription factor: ZNF256 (zinc finger protein 256)
